Organism: Homo sapiens
Source: Enrichr library Rare Diseases AutoRIF Gene Lists
Set type: genes associated with a disease
Resource: https://amp.pharm.mssm.edu/geneshot/

Genes (101):
- ACE (angiotensin I converting enzyme)
- ADK (adenosine kinase)
- ADM (adrenomedullin)
- ADORA1 (adenosine A1 receptor)
- AGA (aspartylglucosaminidase)
- AIF1 (allograft inflammatory factor 1)
- ALDH7A1 (aldehyde dehydrogenase 7 family member A1)
- AQP4 (aquaporin 4)
- ASL (argininosuccinate lyase)
- BAD (BCL2 associated agonist of cell death)
- BAX (BCL2 associated X, apoptosis regulator)
- BCR (BCR activator of RhoGEF and GTPase)
- BDNF (brain derived neurotrophic factor)
- BID (BH3 interacting domain death agonist)
- C3 (complement C3)
- CA1 (carbonic anhydrase 1)
- CA2 (carbonic anhydrase 2)
- CA3 (carbonic anhydrase 3)
- CA4 (carbonic anhydrase 4)
- CAD (carbamoyl-phosphate synthetase 2, aspartate transcarbamylase, and dihydroorotase)
- CALB2 (calbindin 2)
- CASP1 (caspase 1)
- CASP3 (caspase 3)
- CBLIF (cobalamin binding intrinsic factor)
- CCK (cholecystokinin)
- CCL2 (C-C motif chemokine ligand 2)
- CCS (copper chaperone for superoxide dismutase)
- CD4 (CD4 molecule)
- CD68 (CD68 molecule)
- CEL (carboxyl ester lipase)
- CHIA (chitinase acidic)
- CNTNAP2 (contactin associated protein 2)
- COIL (coilin)
- CRP (C-reactive protein)
- CX3CR1 (C-X3-C motif chemokine receptor 1)
- DCX (doublecortin)
- DDIT3 (DNA damage inducible transcript 3)
- ECD (ecdysoneless cell cycle regulator)
- EPM2A (EPM2A glucan phosphatase, laforin)
- EPO (erythropoietin)
- F2 (coagulation factor II, thrombin)
- FGF2 (fibroblast growth factor 2)
- FOS (Fos proto-oncogene, AP-1 transcription factor subunit)
- FST (follistatin)
- GALE (UDP-galactose-4-epimerase)
- GALR1 (galanin receptor 1)
- GALR2 (galanin receptor 2)
- GAN (gigaxonin)
- GFAP (glial fibrillary acidic protein)
- GRIN2A (glutamate ionotropic receptor NMDA type subunit 2A)
- GRM5 (glutamate metabotropic receptor 5)
- HCN1 (hyperpolarization activated cyclic nucleotide gated potassium channel 1)
- HMGB1 (high mobility group box 1)
- HMOX1 (heme oxygenase 1)
- HP (haptoglobin)
- IL10 (interleukin 10)
- IL1B (interleukin 1 beta)
- INS (insulin)
- ITCH (itchy E3 ubiquitin protein ligase)
- KCNQ2 (potassium voltage-gated channel subfamily Q member 2)
- KY (kyphoscoliosis peptidase)
- LGI1 (leucine rich glioma inactivated 1)
- LIPC (lipase C, hepatic type)
- MAL (mal, T cell differentiation protein (MAL blood group))
- MARCO (macrophage receptor with collagenous structure)
- MSN (moesin)
- MTOR (mechanistic target of rapamycin kinase)
- NAV1 (neuron navigator 1)
- NMS (neuromedin S)
- NOS1 (nitric oxide synthase 1)
- NPY (neuropeptide Y)
- OSCAR (osteoclast associated Ig-like receptor)
- PAM (peptidylglycine alpha-amidating monooxygenase)
- PCDH19 (protocadherin 19)
- PGP (phosphoglycolate phosphatase)
- PIR (pirin)
- POLE (DNA polymerase epsilon, catalytic subunit)
- POLG (DNA polymerase gamma, catalytic subunit)
- POMC (proopiomelanocortin)
- PRKN (parkin RBR E3 ubiquitin protein ligase)
- PSD (pleckstrin and Sec7 domain containing)
- PTGS2 (prostaglandin-endoperoxide synthase 2)
- REN (renin)
- RHO (rhodopsin)
- S100B (S100 calcium binding protein B)
- SCN1A (sodium voltage-gated channel alpha subunit 1)
- SCN2A (sodium voltage-gated channel alpha subunit 2)
- SCN8A (sodium voltage-gated channel alpha subunit 8)
- SLC12A2 (solute carrier family 12 member 2)
- SRI (sorcin)
- STAR (steroidogenic acute regulatory protein)
- STAT3 (signal transducer and activator of transcription 3)
- SV2A (synaptic vesicle glycoprotein 2A)
- TAT (tyrosine aminotransferase)
- TERT (telomerase reverse transcriptase)
- TLE5 (TLE family member 5, transcriptional modulator)
- TNF (tumor necrosis factor)
- TPM3 (tropomyosin 3)
- TSPO (translocator protein)
- TTPA (alpha tocopherol transfer protein)
- VIT (vitrin)

Gene set: Status epilepticus
